PD088687
Homo sapiens, Probes & Drugs

Targets (4):
- CASP1 (caspase 1): biochemical pActivity 7.27
- CASP3 (caspase 3): biochemical pActivity 6.05
- CASP6 (caspase 6): biochemical pActivity 5.94
- CASP8 (caspase 8): biochemical pActivity 7.44
